Organism: Mus musculus
Source: miEAA, miRPathDB GO Cellular component mature

microRNAs (1):
mmu-miR-653-5p

microRNA set: organelle outer membrane
